microRNA set: UBE2L3
Species: Homo sapiens
Database: miEAA, NPInter mature

microRNAs (36):
hsa-miR-196a-3p, hsa-miR-1302, hsa-miR-4298, hsa-miR-525-3p, hsa-miR-96-3p, hsa-miR-615-3p, hsa-miR-1914-3p, hsa-miR-876-3p, hsa-miR-548v, hsa-miR-1306-3p, hsa-miR-520a-3p, hsa-miR-619-3p, hsa-miR-450a-5p, hsa-miR-1271-5p, hsa-miR-99b-3p, hsa-miR-93-3p, hsa-miR-1256, hsa-miR-335-3p, hsa-miR-7-2-3p, hsa-miR-224-3p, hsa-miR-21-3p, hsa-miR-3167, hsa-miR-379-3p, hsa-miR-7-1-3p, hsa-miR-522-3p,
hsa-miR-129-1-3p, hsa-miR-324-3p, hsa-miR-188-3p, hsa-miR-498-5p, hsa-miR-129-2-3p, hsa-miR-182-3p, hsa-miR-99a-3p, hsa-miR-1290, hsa-miR-1915-3p, hsa-miR-532-3p, hsa-miR-490-3p
